Organism: Aspergillus nidulans FGSC A4
Source: Gene Ontology annotations
Aspect: cellular component
Evidence codes: IBA biological aspect of ancestor; IEA electronic annotation

Genes annotated directly (1):
- ANIA_09413 (protein byrA): part of, IBA; IEA

GO term: SIN/MEN two-component GAP complex
A protein complex that acts as a two-component GTPase-activating protein for the Tem1/Spg1 GTPase, thus regulating a signal transduction cascade (the mitotic exit network, MEN, in budding yeast; the septation initiation network, SIN, in fission yeast), which is required for mitotic exit and cytokinesis. The complex keeps the GTPase inactive until the spindle is properly oriented, thus inhibiting MEN/SIN activation.
Identifier: GO:1990334
Parent terms: is a GTPase activator complex; part of spindle pole body
